# DESMOPRESSIN

Organism: Homo sapiens
Source: Harmonizome dataset DGIdb Drug Targets 2026
Set type: drug
Association: protein-drug associations by data aggregation and curation
Measurement: association by data aggregation

A synthetic analogue of vasopressin in which 3-mercaptopropionic acid replaces the cysteine residue at position 1 and D-arginine replaces the residue at position 8. An antidiuretic, it increases urine concentration and decreases urine production, and is used (usually as the trihydrate of the acetic acid salt) to prevent and control excessive thirst, urination, and dehydration caused by injury, surgery, and certain medical conditions. It is also used in the diagnosis and treatment of cranial diabetes insipidus and in tests of renal function. (Chemical Entities of Biological Interest Ontology, CHEBI_4450)

Genes (5):
- AVPR1B (arginine vasopressin receptor 1B)
- AVPR1A (arginine vasopressin receptor 1A)
- AVPR2 (arginine vasopressin receptor 2)
- F8 (coagulation factor VIII)
- OXTR (oxytocin receptor)

Link: https://dgidb.org/results?searchType=drug&searchTerms=DESMOPRESSIN
